Organism: Homo sapiens
Source: Harmonizome dataset DGIdb Drug Targets 2026
Set type: drug
Association: protein-drug associations by data aggregation and curation
Measurement: association by data aggregation

Genes (28):
GLA CASP1 PKM TDP1 ALOX15B RGS4 MPHOSPH8 KAT2A ALOX15 POLB CBX1 PLK1 FEN1 POLI HPGD BAZ2B ALDH1A1 HSD17B10 IDH1 CYP2C9 KDM4A CYP2C19 VDR CYP2D6 NFE2L2
EHMT2 CYP3A4 AR

Gene set: 4-CHLOROMERCURIBENZOIC ACID
Link: https://dgidb.org/results?searchType=drug&searchTerms=4-CHLOROMERCURIBENZOIC ACID
